actinin binding
Bos taurus, Gene Ontology annotations

Binding to actinin, any member of a family of proteins that crosslink F-actin.

Identifier: GO:0042805
Synonyms: capZ binding
Parent terms: is a cytoskeletal protein binding
Child terms with annotated genes: alpha-actinin binding (16)
Aspect: molecular function
Evidence codes: IBA biological aspect of ancestor; IEA electronic annotation

Genes annotated directly (5):
- RELA (RELA proto-oncogene, NF-kB subunit): enables, IEA
- CSRP2 (cysteine and glycine rich protein 2): enables, IBA
- CSRP3 (cysteine and glycine rich protein 3): enables, IBA; IEA
- CSRP1 (cysteine and glycine rich protein 1): enables, IBA
- PROM1 (prominin 1): enables, IEA

Further genes annotated to more specific terms (16):
ACTN1, DAG1, KCNA5, LDB3, LRRC10, MYPN, NRAP, PDLIM1, PDLIM2, PDLIM3, PDLIM4, PDLIM7, PKD2L1, PTPRT, SYNPO2, XIRP2
